GO0040029 regulation of gene expression epigenetic
Mus musculus, miEAA, miRWalk GO mature

microRNAs (9):
- mmu-mir-132
- mmu-miR-132-3p
- mmu-miR-136-5p
- mmu-miR-149-5p
- mmu-miR-223-3p
- mmu-miR-30e-5p
- mmu-miR-324-3p
- mmu-miR-362-5p
- mmu-miR-7b-5p
